positive regulation of cell population proliferation
Drosophila melanogaster, Gene Ontology annotations

Any process that activates or increases the rate or extent of cell proliferation.

Identifier: GO:0008284
Synonyms: up regulation of cell proliferation; up-regulation of cell proliferation; upregulation of cell proliferation
Parent terms: is a regulation of cell population proliferation; is a positive regulation of cellular process
Regulates: positively regulates cell population proliferation
Child terms with annotated genes: positive regulation of hemocyte proliferation (7); positive regulation of epithelial cell proliferation (1); positive regulation of glial cell proliferation (6); positive regulation of fat cell proliferation (1); positive regulation of germ cell proliferation (1); positive regulation of cell proliferation involved in heart morphogenesis (1); positive regulation of neural precursor cell proliferation (29); positive regulation of cell proliferation involved in compound eye morphogenesis (3); positive regulation of stem cell proliferation (9)
Aspect: biological process
Evidence codes: IBA biological aspect of ancestor; IDA direct assay; IEA electronic annotation; IGI genetic interaction; IMP mutant phenotype; ISS sequence or structural similarity

Genes annotated directly (49):
- cad (caudal): involved in, IDA PMID:12466526
- Delta (delta): involved in, IMP PMID:15809035
- Lnk (Lnk): involved in, IMP PMID:19680438
- Ras85D (Ras oncogene at 85D): involved in, IMP PMID:17082773; IMP PMID:19141677; IMP PMID:21176204; IBA
- Su(var)3-3 (Suppressor of variegation 3-3): involved in, IMP (occurs in FBbt:00048548) PMID:38655201
- bnl (branchless): involved in, IMP PMID:12194851; IBA
- conu (conundrum): involved in, IGI with Moe PMID:23468526
- bsk (basket): involved in, IMP PMID:37138087
- Fak (Focal adhesion kinase): involved in, IEA
- vito (viriato): involved in, IMP PMID:21177347
- upd3 (unpaired 3): involved in, IMP PMID:21176204
- AMPKalpha (AMP-activated protein kinase alpha subunit): involved in, IMP PMID:36899949
- bun (bunched): involved in, IMP PMID:18375761; IBA
- hth (homothorax): involved in, IBA
- htl (heartless): involved in, IEA; IBA
- mir-ban (bantam): involved in, IMP PMID:12679032; IMP PMID:12871911; IMP PMID:16923395
- chico (chico): involved in, IMP PMID:10399915
- Idgf2 (Imaginal disc growth factor 2): involved in, IMP PMID:28230183
- N (Notch): involved in, IMP PMID:16039641; IEA
- CG17059 (uncharacterized protein): involved in, ISS
- Slik (Sterile20-like kinase): involved in, IMP PMID:14624240
- stg (string): involved in, IMP PMID:21847093
- pnt (pointed): involved in, IMP PMID:21176204
- Pvf1 (PDGF- and VEGF-related factor 1): involved in, IBA
- Adgf-D (Adenosine deaminase-related growth factor D): involved in, IDA PMID:11904370
- btl (breathless): involved in, IMP PMID:12194851; IBA
- Moe (Moesin): involved in, IGI with conu PMID:23468526
- mi (minus): involved in, IMP PMID:19723762
- Adgf-A (Adenosine deaminase-related growth factor A): involved in, IDA PMID:11904370
- dome (domeless): involved in, IMP PMID:21176204
- Lkb1 (Lkb1 kinase): involved in, IMP PMID:36899949
- rl (rolled): involved in, IMP PMID:19141677
- Raf (Raf oncogene): involved in, IMP PMID:19141677; IMP PMID:8013459
- InR (Insulin-like receptor): involved in, IMP PMID:11250149; IMP PMID:8603594
- Ilp2 (Insulin-like peptide 2): involved in, IMP PMID:11250149
- Prosap (prosap): involved in, IGI with yki PMID:32661924
- Tango9 (Transport and Golgi organization 9): involved in, ISS
- spi (spitz): involved in, IMP PMID:19141677; IMP PMID:21176204
- ey (eyeless): involved in, IMP PMID:25234589
- Stat92E (Signal-transducer and activator of transcription protein at 92E): involved in, IMP PMID:21176204; IMP PMID:37252939
- CG10738 (uncharacterized protein): involved in, IMP PMID:21847093
- wg (wingless): involved in, IGI with Sox15 PMID:19176582; IMP PMID:19809090
- vn (vein): involved in, IMP PMID:19141677; IMP PMID:21176204
- Egfr (Epidermal growth factor receptor): involved in, IMP PMID:19141677; IMP PMID:21176204
- Akt (Akt kinase): acts upstream of, IGI with Akt PMID:12893776
- CG10336 (uncharacterized protein): involved in, ISS
- yki (yorkie): involved in, IMP PMID:16096061; IMP PMID:16923395; IMP PMID:23644660; IMP PMID:26821647
- Myb (Myb oncogene-like): involved in, IMP PMID:11807028; IMP PMID:21847093
- Krn (Keren): involved in, IMP PMID:19141677; IMP PMID:21176204

Shown not to apply (1):
- Akt : involved in, IMP PMID:10587646

Further genes annotated to more specific terms (46):
- Actbeta (Activin-beta)
- Ama (Amalgam)
- aPKC (atypical protein kinase C)
- babo (baboon)
- brm (brahma)
- Cdc37 (Cell division cycle 37)
- CG13559 (uncharacterized protein)
- CG1572 (uncharacterized protein)
- CG4793 (uncharacterized protein)
- Cka (Connector of kinase to AP-1)
- Dap160 (Dynamin associated protein 160)
- daw (dawdle)
- dl (dorsal)
- dpn (deadpan)
- E(spl)m3-HLH (Enhancer of split m3, helix-loop-helix)
- E(spl)mbeta-HLH (Enhancer of split mbeta, helix-loop-helix)
- E(spl)mgamma-HLH (Enhancer of split mgamma, helix-loop-helix)
- esg (escargot)
- Fmr1 (Fragile X messenger ribonucleoprotein 1)
- Galphaf (G protein alpha subunit f)
- gcm (glial cells missing)
- GEFmeso (Guanine nucleotide exchange factor in mesoderm)
- hh (hedgehog)
- Hsp83 (Heat shock protein 83)
- klu (klumpfuss)
- lin-28 (lin-28)
- mir-124 (mir-124 stem loop)
- Mob4 (MOB kinase activator 4)
- mtd (mustard)
- Nedd4 (Nedd4)
- nerfin-1 (nervous fingers 1)
- Nup154 (Nucleoporin 154kD)
- pros (prospero)
- pyr (pyramus)
- Rala (Ras-like protein A)
- RalGPS (Ral GEF with PH domain and SH3 binding motif)
- Rgl (Ral guanine nucleotide dissociation stimulator-like)
- Rheb (Ras homolog enriched in brain)
- RIOK1 (RIO kinase 1)
- RIOK2 (RIO kinase 2)
- Smox (Smad on X)
- Tl (Toll)
- trol (terribly reduced optic lobes)
- tsh (teashirt)
- Vsx1 (Visual system homeobox 1)
- zld (zelda)
